MSANTD4
Homo sapiens, miEAA, miRTarBase mature

microRNAs (151):
hsa-miR-1228-3p, hsa-miR-122b-5p, hsa-miR-1245a, hsa-miR-1251-3p, hsa-miR-125b-2-3p, hsa-miR-1268a, hsa-miR-1268b, hsa-miR-1277-5p, hsa-miR-1304-3p, hsa-miR-1305, hsa-miR-1307-3p, hsa-miR-130a-3p, hsa-miR-130b-3p, hsa-miR-142-3p, hsa-miR-143-5p, hsa-miR-15a-5p, hsa-miR-15b-5p, hsa-miR-16-5p, hsa-miR-1825, hsa-miR-1827, hsa-miR-186-5p, hsa-miR-190a-5p, hsa-miR-190b-5p, hsa-miR-1915-3p, hsa-miR-195-5p,
hsa-miR-210-5p, hsa-miR-2115-3p, hsa-miR-223-5p, hsa-miR-2276-3p, hsa-miR-24-3p, hsa-miR-301a-3p, hsa-miR-301b-3p, hsa-miR-302c-3p, hsa-miR-3074-3p, hsa-miR-30a-5p, hsa-miR-30b-5p, hsa-miR-30c-5p, hsa-miR-30d-5p, hsa-miR-30e-5p, hsa-miR-3122, hsa-miR-3163, hsa-miR-3194-3p, hsa-miR-3609, hsa-miR-361-5p, hsa-miR-3622a-3p, hsa-miR-3622b-3p, hsa-miR-3662, hsa-miR-3666, hsa-miR-3713, hsa-miR-377-3p,
hsa-miR-3913-5p, hsa-miR-3919, hsa-miR-3973, hsa-miR-424-5p, hsa-miR-4284, hsa-miR-4295, hsa-miR-4468, hsa-miR-4486, hsa-miR-450a-1-3p, hsa-miR-4528, hsa-miR-454-3p, hsa-miR-4638-5p, hsa-miR-4649-3p, hsa-miR-4671-3p, hsa-miR-4694-3p, hsa-miR-4712-3p, hsa-miR-4722-5p, hsa-miR-4726-3p, hsa-miR-4768-3p, hsa-miR-497-5p, hsa-miR-5001-3p, hsa-miR-500b-3p, hsa-miR-513c-5p, hsa-miR-514a-5p, hsa-miR-514b-5p,
hsa-miR-518d-5p, hsa-miR-518e-5p, hsa-miR-518f-5p, hsa-miR-519a-5p, hsa-miR-519b-5p, hsa-miR-519c-5p, hsa-miR-520c-5p, hsa-miR-520f-3p, hsa-miR-520g-3p, hsa-miR-520g-5p, hsa-miR-520h, hsa-miR-522-5p, hsa-miR-523-5p, hsa-miR-526a-5p, hsa-miR-539-5p, hsa-miR-545-3p, hsa-miR-548a-5p, hsa-miR-548ab, hsa-miR-548ad-5p, hsa-miR-548ae-5p, hsa-miR-548ah-5p, hsa-miR-548ak, hsa-miR-548am-5p, hsa-miR-548ap-5p, hsa-miR-548aq-5p,
hsa-miR-548ar-5p, hsa-miR-548as-5p, hsa-miR-548au-5p, hsa-miR-548ay-5p, hsa-miR-548b-5p, hsa-miR-548bb-5p, hsa-miR-548c-3p, hsa-miR-548c-5p, hsa-miR-548d-5p, hsa-miR-548h-5p, hsa-miR-548i, hsa-miR-548j-5p, hsa-miR-548o-5p, hsa-miR-548w, hsa-miR-548y, hsa-miR-559, hsa-miR-5693, hsa-miR-5698, hsa-miR-585-3p, hsa-miR-590-3p, hsa-miR-6080, hsa-miR-6083, hsa-miR-648, hsa-miR-6499-3p, hsa-miR-6513-5p,
hsa-miR-664b-5p, hsa-miR-665, hsa-miR-6722-5p, hsa-miR-6741-3p, hsa-miR-6764-5p, hsa-miR-6765-3p, hsa-miR-6769a-3p, hsa-miR-6778-3p, hsa-miR-6791-3p, hsa-miR-6796-3p, hsa-miR-6807-5p, hsa-miR-6808-5p, hsa-miR-6821-5p, hsa-miR-6829-3p, hsa-miR-6836-3p, hsa-miR-6838-5p, hsa-miR-6840-3p, hsa-miR-6890-3p, hsa-miR-6893-5p, hsa-miR-7160-5p, hsa-miR-8062, hsa-miR-8076, hsa-miR-8079, hsa-miR-887-5p, hsa-miR-93-5p,
hsa-miR-940
